protein-RNA complex assembly
Arabidopsis thaliana, Gene Ontology annotations

The aggregation, arrangement and bonding together of proteins and RNA molecules to form a ribonucleoprotein complex.

Identifier: GO:0022618
Synonyms: ribonucleoprotein complex assembly; RNA-protein complex assembly; RNP complex assembly
Parent terms: is a protein-containing complex assembly; is a protein-RNA complex organization; part of ribonucleoprotein complex biogenesis
Child terms with annotated genes: ribosomal large subunit assembly (20); ribosomal small subunit assembly (14); spliceosomal complex assembly (35); mRNA branch site recognition (5); generation of catalytic spliceosome for first transesterification step (4); generation of catalytic spliceosome for second transesterification step (3); formation of quadruple SL/U4/U5/U6 snRNP (2); cis assembly of pre-catalytic spliceosome (1); spliceosomal snRNP assembly (28); spliceosome conformational change to release U4 (or U4atac) and U1 (or U11) (2); spliceosomal conformational changes to generate catalytic conformation (9); small nucleolar ribonucleoprotein complex assembly (6); formation of translation preinitiation complex (7); formation of cytoplasmic translation initiation complex (23); mRNA splice site recognition (11); assembly of large subunit precursor of preribosome (2); telomerase holoenzyme complex assembly (1)
Aspect: biological process
Evidence codes: IEA electronic annotation

Genes annotated directly (3):
- AT1G15470 (Transducin/WD40 repeat-like superfamily protein): involved in, IEA
- AT1G52730 (Transducin/WD40 repeat-like superfamily protein): involved in, IEA
- AT3G15610 (Transducin/WD40 repeat-like superfamily protein): involved in, IEA

Further genes annotated to more specific terms (136):
- AT1G25260 (Ribosomal protein L10 family protein)
- AT1G70400 (NOSIC domain protein)
- AT1G67460 (Minichromosome maintenance (MCM2/3/5) family protein)
- AT3G15460 (Ribosomal RNA processing Brix domain protein)
- EIF3C (eukaryotic translation initiation factor 3C)
- AT4G30330 (Small nuclear ribonucleoprotein family protein)
- NAF1 (nuclear assembly factor 1)
- PRP39-2 (Tetratricopeptide repeat (TPR)-like superfamily protein)
- U6-29 (ncRNA)
- AT3G03970 (ARM repeat superfamily protein)
- AT5G13830 (FtsJ-like methyltransferase family protein)
- SmD3 (snRNP core protein SMD3)
- eIF6B (Translation initiation factor IF6)
- AT5G66470 (GTP-binding protein Era-like protein)
- emb1688 (Minichromosome maintenance (MCM2/3/5) family protein)
- AT1G66070 (Translation initiation factor eIF3 subunit)
- AT1G71430 (uncharacterized protein)
- PRP39 (Tetratricopeptide repeat (TPR)-like superfamily protein)
- AT1G13030 (sphere organelles protein-like protein)
- TIF3B1 (translation initiation factor 3B1)
- AT5G62290 (nucleotide-sensitive chloride conductance regulator (ICln) family protein)
- AT1G60770 (Tetratricopeptide repeat (TPR)-like superfamily protein)
- AT5G37475 (Translation initiation factor eIF3 subunit)
- AT2G18740 (Small nuclear ribonucleoprotein family protein)
- AT5G28740 (Tetratricopeptide repeat (TPR)-like superfamily protein)
- EIF3K (eukaryotic translation initiation factor 3K)
- AT1G77840 (Translation initiation factor IF2/IF5)
- AT3G43250 (coiled-coil protein (DUF572))
- AT2G40430 (Nop53 protein)
- EMB2770 (pre-mRNA splicing factor-like protein)
- AT3G62840 (Small nuclear ribonucleoprotein family protein)
- U2B'' (U2 small nuclear ribonucleoprotein B)
- AT2G46290 (Transducin/WD40 repeat-like superfamily protein)
- P40 (40s ribosomal protein SA)
- AT3G52580 (Ribosomal protein S11 family protein)
- AT3G07920 (Translation initiation factor IF2/IF5)
- AT1G03140 (splicing factor Prp18 family protein)
- emb1644 (Small nuclear ribonucleoprotein family protein)
- AT1G52930 (Ribosomal RNA processing Brix domain protein)
- EIF2 BETA (eukaryotic translation initiation factor 2 beta subunit)
- RS2Z33 (arginine/serine-rich zinc knuckle-containing protein 33)
- AT3G24730 (mRNA splicing factor, thioredoxin-like U5 snRNP)
- AT5G13970 (midasin-like protein)
- AT5G01940 (eukaryotic translation initiation factor 2B family protein / eIF-2B family protein)
- AT1G67620 (Lojap-related protein)
- emb1507 (U5 small nuclear ribonucleoprotein helicase)
- AT3G10090 (Nucleic acid-binding, OB-fold-like protein)
- AT1G71350 (eukaryotic translation initiation factor SUI1 family protein)
- ELF9 (RNA binding (RRM/RBD/RNP motifs) family protein)
- ATU2AF65A (U2 snRNP auxilliary factor, large subunit, splicing factor)
- AT2G42510 (survival motor neuron interacting protein)
- AT4G28820 (HIT-type Zinc finger family protein)
- AT5G45990 (crooked neck protein, putative / cell cycle protein)
- AT1G54380 (spliceosome protein-like protein)
- AT5G51410 (LUC7 N terminus domain-containing protein)
- AT4G20980 (Eukaryotic translation initiation factor 3 subunit 7 (eIF-3))
- AT4G35500 (Protein kinase superfamily protein)
- AT4G22350 (Ubiquitin C-terminal hydrolases superfamily protein)
- TIF3C2 (eukaryotic translation initiation factor 3 subunit C2)
- AT5G38720 (ribosomal RNA-processing 7 protein)
- AT2G42270 (U5 small nuclear ribonucleoprotein helicase)
- RIK (RS2-interacting KH protein)
- AT3G51110 (Tetratricopeptide repeat (TPR)-like superfamily protein)
- TIF3H1 (translation initiation factor 3 subunit H1)
- EMB3129 (GTP-binding family protein)
- RPSAb (40s ribosomal protein SA B)
- AT2G18720 (Translation elongation factor EF1A/initiation factor IF2gamma family protein)
- AT5G17440 (LUC7 related protein)
- AT5G03850 (Nucleic acid-binding, OB-fold-like protein)
- emb1220 (pre-mRNA processing ribonucleoprotein binding region-containing protein)
- EIF3B-2 (eukaryotic translation initiation factor 3B-2)
- AT3G12930 (Lojap-related protein)
- EIF2 GAMMA (eukaryotic translation initiation factor 2 gamma subunit)
- AT5G15610 (Proteasome component (PCI) domain protein)
- AT2G47640 (Small nuclear ribonucleoprotein family protein)
- AT2G33435 (RNA-binding (RRM/RBD/RNP motifs) family protein)
- AT5G13310 (uncharacterized protein)
- AT1G36730 (Translation initiation factor IF2/IF5)
- ATL5
- AT5G44320 (Eukaryotic translation initiation factor 3 subunit 7 (eIF-3))
- RH39 (RH39)
- AT2G41670 (P-loop containing nucleoside triphosphate hydrolases superfamily protein)
- U5.10 (ncRNA)
- AT1G30960 (GTP-binding family protein)
- AT1G67120 (midasin-like protein)
- AT5G64270 (splicing factor)
- AT1G54590 (pre-mRNA-splicing factor-like protein)
- AT5G25754 (RNA polymerase I-associated factor PAF67)
- AT3G49830 (P-loop containing nucleoside triphosphate hydrolases superfamily protein)
- EIF3A (eukaryotic translation initiation factor 3A)
- EIF3G2 (eukaryotic translation initiation factor 3G2)
- AT5G41770 (crooked neck protein, putative / cell cycle protein)
- AT1G60900 (U2 snRNP auxilliary factor, large subunit, splicing factor)
- AT1G17130 (coiled-coil protein (DUF572))
- AT3G11510 (Ribosomal protein S11 family protein)
- UNE6 (LUC7 related protein)
- AT2G32050 (cell cycle control-like protein (DUF572))
- U2.4 (ncRNA)
- AT3G02200 (Proteasome component (PCI) domain protein)
- eIF6A (Translation initiation factor IF6)
- AT2G36160 (Ribosomal protein S11 family protein)
- AT4G02840 (Small nuclear ribonucleoprotein family protein)
- U6acat (ncRNA)
- AT4G22285 (Ubiquitin C-terminal hydrolases superfamily protein)
- AT2G17530 (Protein kinase superfamily protein)
- AT1G20580 (Small nuclear ribonucleoprotein family protein)
- U2.17 (ncRNA)
- AT3G44850 (Protein kinase superfamily protein)
- RIN1 (P-loop containing nucleoside triphosphate hydrolases superfamily protein)
- AT5G25757 (RNA polymerase I-associated factor PAF67)
- rpl20 (ribosomal protein L20)
- TRIP-1 (TGF-beta receptor interacting protein 1)
- EIF3G1 (eukaryotic translation initiation factor 3G1)
- AT3G07590 (Small nuclear ribonucleoprotein family protein)
- NUFIP (GATA zinc finger protein)
- U2.6 (ncRNA)
- SRPK4 (ser/arg-rich protein kinase 4)
- AT1G54385 (ARM repeat superfamily protein)
- AT4G40000 (S-adenosyl-L-methionine-dependent methyltransferases superfamily protein)
- PWP2 (periodic tryptophan protein 2)
- AT3G18790 (pre-mRNA-splicing factor ISY1-like protein)
- AT2G32600 (hydroxyproline-rich glycoprotein family protein)
- AT3G23620 (Ribosomal RNA processing Brix domain protein)
- AT4G22410 (U4/U6.U5 tri-snRNP-associated-like protein)
- AT2G04435 (ncRNA)
- RPL5B (ribosomal protein L5 B)
- AT3G11500 (Small nuclear ribonucleoprotein family protein)
- AT4G18330 (Translation elongation factor EF1A/initiation factor IF2gamma family protein)
- AT4G10650 (P-loop containing nucleoside triphosphate hydrolases superfamily protein)
- EIF2 (eukaryotic translation initiation factor 2)
- AT3G13210 (crooked neck protein, putative / cell cycle protein)
- AT4G03120 (C2H2 and C2HC zinc fingers superfamily protein)
- AT5G09065 (ncRNA)
- EIF3E (eukaryotic translation initiation factor 3E)
- RPS28 (ribosomal protein S28)
- AT4G07135 (ncRNA)
